14522886-Table1
Homo sapiens, Harmonizome dataset GeneSigDB Published Gene Signatures

Study: PMID:14522886
Link: http://genesigdb.org/genesigdb/signaturedetail.jsp?signatureId=14522886-Table1
Set type: PubMedID
Association: gene-PubMedID associations by PubMedID of publication reporting gene signature
Measurement: association by data aggregation

Genes (42):
OAT, NCOR1, DLD, CHD3, PGK1, PLPP2, DEK, MMP11, ANLN, GLUD1, RBP1, TCF4, HOXB5, BUB1, HMMR, MDH1, ARPC5, CORO1C, TXK, RUVBL1, RAB10, CTNNA2, PCBP2, LTF, ARPC1B,
REST, LTB, CCT4, HSPG2, SON, CCNB2, PSMD10, CCT5, NFYC, AREG, PCNA, TXNRD1, GLDC, ITGB1, AK3, ELOA, GAD1
